Organism: Arabidopsis thaliana
Source: Gene Ontology annotations
Aspect: cellular component
Evidence codes: IBA biological aspect of ancestor; IEA electronic annotation; TAS traceable author statement

Genes annotated directly (3):
- ETG1 (E2F target protein 1 (ETG1)): part of, TAS PMID:20090939
- MCM9 (minichromosome maintenance 9): part of, IBA
- MCM8 (minichromosome maintenance 8): part of, IBA

Genes annotated directly: part of, IEA; IBA (6):
MCM2, MCM3, MCM4, MCM5, MCM6, PRL

GO term: MCM complex
A hexameric protein complex required for the initiation and regulation of DNA replication.
Identifier: GO:0042555
Synonyms: mini-chromosome maintenance complex
Parent terms: is a protein-containing complex
